Organism: Homo sapiens
Source: Gene Ontology annotations
Aspect: biological process
Evidence codes: IEA electronic annotation

Genes annotated directly (1):
- FERMT1 (FERM domain containing kindlin 1): involved in, IEA

GO term: negative regulation of timing of anagen
Any process that stops, prevents, or reduces the frequency, rate or extent of timing of anagen, the growth phase of the hair cycle.
Identifier: GO:0051886
Parent terms: is a negative regulation of hair follicle maturation; is a regulation of timing of anagen
Regulates: negatively regulates anagen
